Gene list: PMC8604334-pone.0260119.s006.xlsx-jVenn OriginalListsDOWN-TEsL Down ROM Down
Species: Homo sapiens
Database: Enrichr library Rummagene signatures
Study: PMC8604334
Set type: gene sets mined from supplementary tables of open-access papers
Resource: https://rummagene.com/

Labelled down (13):
ADH1A, ADH1B, ADH1C, ATP1A2, CEBPA, ERCC6, GAS1, KCNE3, NR1D2, P2RX6, PPP1R3C, RAP2C, RUNX1T1
